E2F3 (E2F transcription factor 3) (part 2 of 2)
Homo sapiens, GTRD 20.06

Method: at least one ChIP-seq meta-cluster of the factor in the promoter, -1000 to +100 bp from the transcription start site

Bound genes, continued:
NF2, CARHSP1-DT, SPOUT1, HEXA-AS1, TMEM120A, PDE11A, ZNF394, RPL8, IL1RAP, MRPS31, MCM3, ECSIT, C1orf159, RASSF6, RCHY1, TMTC3, ZNF346, PRRT4, F2RL1, EMD, COA1, PRR14L, SLC3A1, TCAIM, ENSG00000260526,
USP4, POLR2M, CCDC157, PLEKHO2, TIPIN, TAF3, ATP6V1G2-DDX39B, BUB3, ENAH, P3H2, CEP63, PAF1, SNX11, AC005486.1, FDXR, ATP1B1, RALBP1, ATP2B1, AC093249.2, TMED7-TICAM2, EMG1, NRBF2, TRIM47, TIGAR, MCOLN3,
PPP6R1, TAMM41, LUZP1, FTH1, VSTM5, ISL2, RASSF7, HDAC8, PIR, WARS2-AS1, NCOR1, ANKRD22, KIF11, CARNMT1, JPT2, KCNAB2, ENSG00000254854, PPP1CA, USP37, RGS3, ARMCX5-GPRASP2, CASC3, HSD17B14, CDC50A, SLC39A7,
VTRNA1-2, SRGAP1, RFC1, BTAF1, MYH9-DT, SNHG21, KAZN, SGF29, TPRXL, ANXA2, KCNK1, EEFSEC, MLST8, POLR2C, GPD2, KATNBL1, CHAF1A, VMA12, AL590787.1, SP8, CCDC124, CCZ1, ENSG00000269749, LINC02985, UBIAD1,
SELENOI, ENSG00000226853, ENSG00000257489, UFM1, EMC3, AL022318.1, INTS6-AS1, ARPC4, PAX9, FKBPL, ENSG00000219993, AC068580.1, KCTD2, ENSG00000269961, DRC10, C19orf73, APOH, RPL26, LMO7, TMA16, DIAPH1, CDK2AP2, TMEM37, MFSD8, ITPRID2,
LRCH1, AL355075.4, WRAP73, C15orf61, IRAG1-AS1, MYO5C, LPAR2, ACTN1-DT, IDH2, CA11, HNMT, MPLKIP, GCNT1, FCHSD2, SRSF5, SGMS1, MIR4519, POLD4, RRN3, DPCD, SGPP2, HACE1, EMSY, USP3, NFKBIL1,
MACC1, FAM193B, ENSG00000279708, STN1, ATP6V0D1-DT, ENSG00000255145, PIAS1, ZKSCAN8, GPR199P, USPL1, CPSF1, CBX1, COPA, STARD10, RNU12, ING3, CCDC163, TMEM205, ENSG00000115239, SPATS2L, PTS, BBIP1, ENSG00000279029, BCAP31, PPAN-P2RY11,
MRE11, C6orf132, NEMP1, ENSG00000229582, BORA, SMPDL3B, ZC3H3, LINC02901, CABLES2, ENSG00000240216, CWF19L1, CKAP5, KBTBD6, SPTY2D1, ENSG00000258465, CALM2, SOX6, AL158211.3, RPS18, SH3BP5L, CYP1B1-AS1, RECQL, ETFA, ENSG00000260282, P4HB,
AC007881.3, PLEKHG2, RAB29, CCDC88A, C10orf88, H2AZ2-DT, EIF4E2, SNHG16, CDCA5, OBI1, ENSG00000254553, ENSG00000258704, KIF15, ACAA1, LINC01910, DMXL1, GPR137C, COQ6, FGFR4, ABCA17P, C21orf58, FBXO15, GZF1, SNRNP25, FARSA,
DMC1, CREM, CLDND1, HSPA8, ENSG00000277602, PGM3, WDCP, ZNF239, EVA1A-AS, NIFK-AS1, RNU11, TAF9B, MIS18A, MYCBP, TINF2, PRXL2B, SSR1, PGAP4, STOML1, ODR4, IRAK1BP1, CCDC66, ELAVL1, PHLDB1, RALGAPA2,
ABHD2, PSMD12, WIPI1, CHTF8, DUT-AS1, GTSE1, EIF3M, ZDHHC12, ZNF843, DNAJB5-DT, SAP18, LMNTD1, TMED7, KCTD10, ENPP3, UNC50, LINC00339, RBM14-RBM4, NR1H2, OSBPL9, AL161756.1, SLC30A9, ZNF507, TMEM170A, RNU5B-1,
STT3B, WDR55, MARVELD2, AC025262.1, DTWD1, MIR9-1HG, PTGES3L-AARSD1, RPL24, INTS14, ACOT8, DTX4, RPS9, EXOC4, IFI27L1, MRPL13, CYP4F12, TK1, CDCA7, ENSG00000260404, RBBP6, VPS35, EPC2, PDXDC2P, ATP6V0B, CENATAC,
HNRNPUL1, PICK1, PTPN4, POU2AF1, ZNF776, NUS1, ZNF839, C2orf68, BRI3, TULP3, ENSG00000180071, PPIG, AP1G1, NMRK1, NUP205, RALA, FMC1-LUC7L2, MARK4, MIR4482, ENSG00000228782, PLEKHM3, SLC31A1, MIR4799, GGCX, ZNF787,
SCFD1, ZNF821, GCLC, C19orf25, SSR4, FKBP5, ENSG00000245281, SLC25A20, TNPO1, GSE1, METTL17, PTRH2, SLC25A53, USP19, NSL1, MTCP1, ENSG00000264772, NTPCR, STAT2, CTDSPL2, RAB5IF, TMEM175, AC135050.5, PISD, AP003119.3,
SF3A3, MLF2, ENSG00000231770, TMEM87A, LINC01635, POLM, GLUD1, LRP11, SEPTIN10, ZNF709, ODAD3, MEST, SUGT1P1, NDUFV3, AP001432.1, LINC01703, ENSG00000197912, PMS2P4, RNASET2, TMED1, MRPS12, TRPM7, DEDD, MSMO1, IFI35,
CA13, SLC39A5, CNTRL, ZNF526, COL16A1, CAMKMT, STAM-DT, COG2, ENSG00000236519, ZBTB12, POLR1C, MAEA, YIPF2, CREB3L4, WDFY1, STRAP, UACA, MYD88, HM13, ZBED8L, ABHD13, AHCYL2, EIF5A, RAD51, AC026202.2,
PJA1, EFTUD2, NCBP1, SOWAHB, GSDMA, ENSG00000234771, VRK3, CYCS, ATF5, MAP4, NELFB, LINC00467, H4C5, FGD4, BPNT2, SUPT7L, HASPIN, KIN, AL627171.1, EPG5, ENSG00000273184, VWA8, MOSPD3, TNKS2, ARMC7,
EIF4EBP2, ENTPD8, RND2, ENSG00000227799, SNRPF-DT, SLC28A2-AS1, CYBA, BBS2, ZNF254, LZTS3, CNOT7, PATL2, DDX39A, HINFP, YWHAZ, SLC30A6, PRELID3A, SUGT1P3, CLASRP, ZNF704, HTRA2, RNU5E-6P, C9orf40, SLC39A10, SCG5,
ZFP36, PABPC1, ATP6V0D1, MTMR9, TIGD1, TCF19, SEM1, ZBTB3, FN3K, SSTR5, CDK5, FOXD3-AS1, AC010319.3, MSX2, ACO2, DCUN1D4, DLST, NDUFAF3, IPO11, RNU4-2, LOC105370532, MAGOH-DT, SNRK, ENSG00000158747, PIGT,
FAU, PLEKHF1, OS9, LSM1, TIMM22, FAM193A, TMCC1, TBC1D22B, LMNB1-DT, PRRG2, DUSP6, ASNS, OR10J2P, AC009127.1, ETF1, AKAP9, CCDC171, TBL1X, COMMD10, UGDH-AS1, GPATCH11, FAM89A, DPF1, CHLSN, AC093904.1,
POLR1HASP, MEF2A, EIF4A1, ENSG00000130703, SLC35F2, CALR3, ENSG00000248652, ARL4A, DHX40, RBIS, EEF1A1, LOC101927687, MGME1, POLG-DT, DNTTIP2, DGAT2, RAB5A, NHLRC3, SPTBN4, ENSG00000260927, FOXC1, STEAP2, ZNF24, SPSB3, LINC03011,
ZNF286A, ENSG00000250299, BRPF1, GPR37, BLM, TRIM3, CBX5, PNKP, PCID2, ANAPC2, HMGCL, ENSG00000272524, H2AZ1, PIEZO1, C1orf210, MGAT1, MIA3, RPL7A, DUSP28, PPP1R14B, BMS1, HEATR5B, FBXO38, UBE2R2-AS1, MCMBP,
RHBDD2, PPP2CB, RHCE, SPCS2, SLC19A1, CCDC127, CETN3-AS1, TYW2, WNK4, DXO, ENSG00000246982, PDE4D-AS1, KAT5, DNAJB9, SLC36A4, HS3ST1, PPP2R5B, ATP6V0E2, KIAA0040, EEF1D, DMRT2, ZNRF2, E2F3, FAR1, RPL17,
DNAJB6, GXYLT2, AC015802.4, ZNF713, HNF4G, CRY1, XIAP, HSD17B1-AS1, PDK2, COX7C, WASHC4, GLT8D1, PHF3, SNORA13, DEGS1, OLA1, NCAPD3, TNK2, ENSG00000226472, SMPD1, RAD50, ANAPC10, CKB, NXNL2, JARID2,
PECR, ENSG00000203321, STYXL1, ELK4, SHLD3, PIGP, EPS15L1, ENSG00000262633, DLGAP4, ABCC3, TEF, CDK6-AS1, STAT1, B4GALT1, DESI2, RBM45, TMEM161B-DT, SLC2A4, LOC124901355, SLC6A6, ZNF121, ZNF687-AS1, TXNL4A, ENSG00000216621, SLC25A3,
GALE, SLC23A1, COA8, CCDC88B, SEPTIN7P2, DHRS12, USP2, PERP, SPAG16, MRTFB, ADAMTSL5, MNT, LDHB, SERINC5, MAPK6, RANBP10, PDXK, YWHAH, CACHD1, SERPINB1, CBX8, THEM4, FBXL5, EXO1, FIS1,
TTC22, ZSCAN32, PTER, LMNB1, H4C16, ARHGEF37, ARPC5L, GBA1, CASD1, PKD1, BCORL1, LINC01844, ESR2, ENSG00000245322, MRPS33, UTP20, PRMT9, CENPX, NCAPD2, TMEM268, FAM111A-DT, ZNF106, GLE1, MAPK8IP3, DSC3,
STEAP2-AS1, HIBCH, CFAP298-TCP10L, VCL, TPR, SNORA21, INTS9, PRMT7, ENSG00000181222, RPUSD3, NFKB2, CDPF1, PSMB5, TOP3B, TRD-AS1, CPNE8, PLEC, RIBC1, KLF6, NEK5, SLCO4A1, DIS3, MRPL21, ENSG00000232504, AMBRA1,
GOLIM4, PTPN21, AC008438.2, MEGF8, ENSG00000255254, UGCG, LMF2, SDE2, VAMP3, CBLL1, MCM4, RNMT, PSTK, DHX35, NDUFB5, RPL34P1, ENSG00000265008, ACOX3, IER5, ATG9A, VARS2, SLC30A6-DT, ENSG00000260498, PIP4K2B, POLR2J4,
RPL29, NDUFS2, ENSG00000275559, DSTYK, TBCK, USP39, TPRG1, NCOA5, NCDN, TTC4, POLD1, CLN6, TSPAN10, NUDT2, ABCA3, GINS3, ENSG00000234775, CHD8, CARD8, DPY30, LIN7C, ARHGEF12, RBAK-RBAKDN, SPEN, MRPS25,
THAP4, UBXN7, ENSG00000227036, RPL26L1-AS1, SPRY4, ICAM3, NDUFB10, CMTM8, SLC27A3, RPS19, ENSG00000229473, PARP6, TMEM14B-DT, VPS13B, TMEM216, BTK, DICER1-AS1, PFDN6, AC133550.3, ENSG00000213904, STON2, KPNA3, PI4K2A, COMMD9, HSF2,
LINC03014, ENSG00000274086, ENOPH1, ABCD1, MCF2L2, GCLM, YIPF5, PTPRF, ZBED8, DCLRE1C, INTS2, LDHA, ENSG00000252211, MIR22HG, ZNF766, IDI1, PIK3IP1, G3BP2, POLA1, PSMG4, ATP9B, DNAAF6, SLC2A8, EIF2AK4, CNDP2,
KAT6A, DCLRE1B, ERBB2, PLBD1, ENSG00000124593, HSPA2, ATP6AP1, MIR375, RNU6-450P, ENSG00000226856, BFSP1, RPL34, FAABTP, RNF34, HYCC1, ATAD5, TANC1, DCTPP1, THUMPD3, COPS6, PRDX6, COLCA1, AKT2, CERCAM, ZNF337,
TOM1, GYS1, SRSF10, RPGR, C12orf76, ZC3H4, ZNF749, ADO, SVIL-AS1, ENSG00000260778, PAFAH2, ENSG00000229862, DNASE2, RMI2, NDUFB2, RAD51C, SH3D19, SKA1, GLIPR1L2, ENSG00000137843, METTL4, RBBP8, DTL, TIMM21, ADGRF3,
UBE2A, FIZ1, NFYC, MRPL4, ARFGEF2, GRAMD2B, POLR3K, ABRAXAS2, CYP2S1, MRPL9, DCAF7, DFFB, DAPK3, ENSG00000255568, PPM1D, SOD2, ATXN7L3, STAM2, SLC12A9, DNAJA4, AP3S2, PTGES3, SPTB, IFIH1, AC017083.1,
VPS52, BPHL, PSMD13, SWT1, DDX24, CCS, BSN, MSH3, ZNF860, AC074032.1, PRPF8, ATF7IP, TARS1, ENSG00000261886, CHTOP, MTG1, HDAC10, GUCD1, RAPGEF3, AL731577.2, SMC2, MRPL58, ACTMAP, UBE2W, MED31,
ASXL2, HMGA1, RIBC2, ST3GAL4, NEDD4L, AC027763.2, PDCD6, DENND2B, LRRC42, SAP30, CTDNEP1, SMAGP, DCAF11, FKTN, PPP1R9B, ENTPD1-AS1, CLHC1, SETX, EPC1, POLR2K, TLCD3B, CDK12, SP110, ARRDC3-AS1, MYG1,
MAP3K9, CALM3, NSDHL, ZC3H10, MORC4, VKORC1, DACT3, MAPDA, ALG3, LYPD5, ZBTB9, VPS26B, ENSG00000232912, CPEB4, ENSG00000270607, ANKRD24, TET2, RTL8A, SH3TC1, EIF5A2, ZFAND2A-DT, SIN3A, ACAP3, LRRIQ3, POU6F2,
JSRP1, MYORG, ZBED6, ASAH1, TMCC3, PLK3, ZC3H13, EIF3D, C5orf34, CASP8AP2, WDR11, EPC1-AS1, CFAP68, ENSG00000272459, SOX14, PIK3C3, KMT5A, SLC3A2, SLC11A2, LAMTOR5-AS1, GPN3, PMPCB, RPAP3, HERPUD2-AS1, AC100793.2,
VDAC3, BLTP1, ARPP19, ZNF232, CDK5RAP1, HSPBP1, TBC1D15, LCORL, WDR18, HSPA1A, TBC1D8, MTERF1, CYB561A3, PARP16, PIAS4, RBM22, SMPD4, SNX18, SNHG8, EBP, RNFT1, GPAM, ZNF251, ENSG00000223797, AATF,
SLC24A1, TLL2, SIM2, CISH, ZNF12, SEC31A, TPX2, AC005696.1, ZNF771, AC008572.1, NAPEPLD, AC073896.4, C4orf33, TMEM18, SLC39A9, LOC101929609, VASP, SNU13, ANKRD13D, AGBL2, RNF144B, NCSTN, SNX30-DT, AC002470.1, PIGF,
GGCT, CBLN3, UBE2H, ZNF451, PLEKHA7, MRPS11, MSH5-SAPCD1, ZNF44, UQCC1, ABCE1, MLXIP, OSGEP, WASF1, RB1, LINC02253, NGRN, FAM167A, TMEM62, TOMM70, POLR2D, NR6A1, SLC33A2, SHKBP1, RRN3P1, ENSG00000267334,
CDK6, PIM3, AC012150.1, THAP12, COMMD2, CLEC16A, ZCCHC9, EOLA2-DT, TOR1B, PMS2P3, AP1M2, RASD1, ETV6, ENSG00000279799, BSCL2, TSSC4, ATOX1, SHC4, NPC1, LOC101928295, LOC124903667, MRPL11, TMEM121, PDE9A, RPL26L1,
TSPAN1, R3HDM2-DT, PSMD3, PEBP4, ZNFX1, PSMD1, ENSG00000249141, C11orf24, UBR7, SMC4, FBXO34, IL4I1, TAOK1, HARS2, SELENOW, IGF2BP2-AS1, RNF157-AS1, ENSG00000280530, LOC105369728, CENPF, FAM13A, MAML3, H4C13, ZNF146, FAM81A,
ZFPL1, ENSG00000244560, PAK1, MED21, SDHAF3, DOHH, TSN, CASP4, MAFF, CYB5R4, SETD1A, ENSG00000279901, GCA, ENSG00000255073, AIMP2, SPCS1, AC135048.3, PDK1, SPC24, MTRF1, HNRNPH2, DANCR, MEX3A, PATL1, POLD3,
API5, RHEB, ELP1, ARPIN-AP3S2, STK10, MYNN, LOC124903629, VMAC, C16orf95-DT, MIRLET7IHG, VAC14, MYLIP, MICA, HELB, ACTR2, MTMR9LP, ZRANB3, NDUFS6, AC093503.1, IFT80, MET, COQ7-DT, ZNF184, THOC1, DGCR8,
BCAS3, SRRM1, TMEM14B, NIT1, DISP2, ST7L, KASH5, PTGFRN, TMEM68, NSMCE1, ENSG00000260519, GALNT7, ANKS6, C9orf43, BRF1, NAPG, FER, BANF1, CLPP, DNAJB1, AL139099.1, SUMO1, ASL, MTOR, Z98752.4,
LOC124902769, BCAR3, NSUN6, IGLV6-57, MCFD2, ENSG00000260209, UXS1, SLIRP, SDHAP2, ZFYVE21, CARHSP1, CLTCL1, GEMIN8, LRRC41, DDX1, CNPY2, SLC25A32, BCL2L13, CEP104, LINC02028, AC104534.1, RAB11B-AS1, ENSG00000204860, FBXL18, TAS1R1,
GOLGA7, SELENOP, RNY3, SULT1A1, SDCBP2-AS1, AL138760.1, CIP2A, TMEM169, DDX18, NUFIP1, NME1-NME2, Vault-3, PPP1R15A, AL451042.1, ENSG00000167807, NEMP2-DT, CCNB1, RPL23AP82, THAP6, CEP290, AAMP, RNVU1-3, FIGNL1, ACACA, PUS10,
ZNF561, PCCB, DDX50, CRYL1, C11orf58, YTHDC1, THAP11, LOC100422399, ATG4B, TSPYL1, ENSG00000245958, PIH1D2, RPL4, KPNB1-DT, VARS1, CD70, HGH1, AMN1-AS1, ASB16-AS1, ENSG00000272195, TAB1, CSNK1D, RNY4, RPL10, ENSG00000223745,
RABGAP1, RBM6, SRSF7, AC137630.3, RPL23A, KAZALD1, ARFIP2, LIG1, ZNF830, ERICH1, WDTC1, HCFC2, AC009720.1, USP14, JUP, H2BC16P, ATP6V1C1, FAM216A, SUMF2, ENSG00000270269, MLH1, TSG101, GMCL1, SLC25A29, PGS1,
TROAP, SH3RF1, DPY19L1, DHX16, NOLC1, CNGA1, USP15, IL5, KLHL27, GORASP2, ITM2B, ENSG00000272869, SEL1L2, ARAP1, CCND3, EOLA2, F12, ATP5ME, SPICE1, EHD4, PPP1R3E, RFX2, DNA2, NCAPG2, MRNIP,
KIF3B, VOPP1, ARMCX5, GXYLT1, LOC107986277, RPL34-DT, MIR3124, GLT8D2, ENSG00000268870, CSTF1, GBX1, ENSG00000251209, RPS4Y1, ENSG00000269054, TFRC, MON1A, SLC39A11, NOP10, DTYMK, PAK1IP1, POMT1, POU3F1, CLN5, MIR449C, LOC93429,
DCAF8, ZNF484, MRNIP-DT, TRAPPC13, DCAF13, ENSG00000269921, SRSF6, ENSG00000267228, DOCK8, LINC03100, CAPG, VSIG10, TFCP2, ABCF2, MIR5696, PPP1R21, NUMA1, ARL2-SNX15, CDK20, TTC33, IBA57, RNVU1-4, GEMIN4, HOMER1, SNHG32,
WBP11, SCAI, MIR203B, STX5, LUC7L2, PARP9, MAPKAPK5, SMARCAD1, TMEM116, MLLT10, PLCD1, TCTN3, FMNL3, ZBED11, AC104662.2, MIR762HG, YWHAB, CRIPT, ENSG00000225760, TMEM238, HIST1H3C, ENSG00000272192, MIEF1, BLOC1S6, IPO7,
ANKLE2, ZCRB1, GAB1, MTF1, EPN3, ENSG00000253390, LPCAT2, FBXW11, MAD1L1, TXNDC15, MECR, RBM48, NTAQ1, Z93241.1, SECISBP2L, AC010761.2, FGFRL1, AC021491.1, OGG1, RPS24, SEPTIN7, ENSG00000274760, ENSG00000263884, NSUN3, SNRNP27,
DENND5B-AS1, ESYT1, NFE2L1-DT, VCF2, RNPS1, BAIAP2L1, TCF12, ENSG00000235354, TIMM10B, POLDIP3, H4C4, CPSF3, SF3B4, TM2D2, ESRP1, CBLL1-AS1, ZNF862, ENSG00000249085, USP34-DT, MTHFR, RPL18A, SEC11C, ENSG00000280987, SRGAP3, ICE2,
HNRNPU, CFAP20, SLC35F6, SERBP1, MVB12A, ENSG00000227295, ANTKMT, LRRC57, WDR75, SIPA1L1, IDH3B, HNRNPA1, R3HCC1, NIPA1, USP42, AL136301.1, OXA1L, RUSC1-AS1, SPIDR, SLC16A5, ENSG00000224032, CDKL3, RFWD3, ENSG00000226200, GGPS1,
MRPL49, ENSG00000264057, ENSG00000254732, GEMIN7, BORCS7, FKTN-AS1, AP3D1, SNX2, L3HYPDH, ENSG00000274430, ARSL, GMNN, GIT2, C2CD5, STARD3NL, FAM222A, MACROD2, SUPT20H, OLMALINC, WSCD1, ZNF212, ENSG00000269303, ZNF574, BAG3, HSPB9,
HMOX1, PTPMT1, ZNF767P, CUEDC1, WDR7, SNX30, KLHL25, DHX8, HIRA, ENO2, ATF1, FAM156A, PRMT3, SLC15A4, RPL27, CDC42, PPP5D1P, ENSG00000180385, TRMT44, SNHG11, FYN, YBX3, GPCPD1, COPE, MEAF6,
SRSF9, ENSG00000269646, H2BC9, TTC14, ZNF138, PKP2, PTPN11, USP28, MPIG6B, HEXA, ZNF555, MFAP3, PDK3, PTEN, AP1G2, ZNF280D, URM1, TNRC6C, ENSG00000214826, ACOX1, AC005256.1, DAP3, GPALPP1, MAD2L2, WDR74,
UTP15, MIR1284, NUDT5, HMGN4, SLC25A15, HSD17B10, IBA57-DT, ZNF23, SMPD3, TTC3, ENSG00000283299, CAPN10, AC016257.1, ANKRD10, MPHOSPH9, ENSG00000260669, USP9X, SMARCAD1-DT, TK2, BDNF-AS, GDPD5, AL356441.1, ENSG00000241456, EFCAB6-DT, ENSG00000258311,
SYMPK, TUT4, ZDHHC3, PSMC3IP, ACOT7, SDSL, ANKFY1, FAM229B, UNC5B-AS1, SH2D2A, ZNF502, TRIM56, NECAP1, TRAP1, ZCCHC24, GIHCG, PDE4DIPP6, SMARCA4, YAF2, SGSM1, ENSG00000272645, RRP12, KLF16, AXIN1, ITPKA,
TRIDDENT, AC009097.4, PMEL, TP53, DNAJB12, SMG5, ANKS4B, PNPLA7, NPR3, RPL23, BNIP3L, CILK1, BANP, EXTL3, ENSG00000144455, WDR62, OSER1-DT, CRYM, DALRD3, ALG12, FAM32A, PEBP1, MTPAP, MMP28, ZFAND4,
RSU1, LCDR, ACTL6A, ENSG00000230337, INTS6, ENSG00000263809, ATP10B, PDE4D, PJVK, GMDS-DT, SYF2, ENSG00000249985, NIFK, PEX13, POLR1E, C1orf74, EML5, TIMM10, FADD, CCDC87, SPIN1, SHOX2, ENSG00000245526, LRRFIP2, DHRS4-AS1,
NOL3, RNF220, ZNF398, PSMD2, LRRC8A, UBE2G1, APLP2, CDKN2C, CHIT1, PRDM10, ENSG00000268790, IFT140, CRTAP, TRIM25, MYL5, STK11, OAZ2, LOC124904795, CRB3, PELP1-DT, MAF1, MYCN, PNPT1, GLYCTK, FRG1,
PDSS2, TRIM13, UHRF2, GPAT3, UBE2V1, PAQR4, PRKAR2A-AS1, SLC71A3P, NAE1, HOOK1, NR2F2, DRC9, ANAPC13, ENSG00000220804, PCBP2, BTBD6, PEX12, TRNAU1AP, CLNS1A, PDXDC2P-NPIPB14P, LMTK2, ZNF213, DHX30, MEA1, CYC1,
RUSF1-DT, POC1A, MAP4K5, ENSG00000277583, NDUFA13, TFAP2A, ENSG00000215154, AL031432.3, PGK1, LYRM2, SCAP, DNAAF10, HSD11B2, TMEM123, SOX2-OT, MCM6, LINC00652, RYK, THOC3, TMEM217, ZNF77, NUTM1, SMARCD2, ACTN1, BECN1,
AP000781.1, ADORA1, TTI1, AC015849.2, TCF25, PSME3, GRHL2-DT, MIR5588, KDM1A, HIPK1, LINC00869, ENSG00000188002, RTN2, FPGT-TNNI3K, VLDLR-AS1, MZT1, TNFSF9, NFE2L1, FRAT2, B4GAT1, DDR1, ATOSA, POLG, HMGB1, TPRA1,
C1RL, CXXC1, MRPL40, SLC25A12, ENSG00000280161, PA2G4, ARID4A, SLC4A2, WDR47, ENSG00000228507, TM4SF5, TBL2, EPHB3, CRACD, IPO13, TSNAX, PRIMPOL, ENTPD4, ALS2, SF3B2, WDR89, GANAB, MYCL, EMX1, MAPK14,
LINC00240, SLU7, RNF213-AS1, ATP8B3, DNAJC2, DDX19B, TAF6, HHAT, ENSG00000261459, URB2, KCTD16, RNF149, LIN52, UBE2S, RTF2, PPM1N, FAAP100, ZFC3H1, CPAP, MYO15B, STYX, DYNC2H1, CTNND1, TICAM1, DPM1,
TOP6BL, OXA1L-DT, BIN1, LACTB, MED11, MRPS10, TGFBR1, STX11, RNF111, TTC31, CIAO1, OMA1, ILF3-DT, VIL1, GNAL, UBE2Q1, DENND3, LOC105372480, S100A16, C12orf43, PDF, DMXL2, MRPL47, ENTR1, ENSG00000259164,
ADGRL1-AS1, SPATA7, TSR2, ARMC2, AC002310.2, MIR6790, NCLN, IL34, EMC2, STK4-DT, RDM1, ENSG00000242073, RBFA, CKLF-CMTM1, PTGES3L, FBXO28, GTF3C6, UBE2Z, LRP3, XRCC3, IRF8, NPLOC4, MZT2B, KIF20B, WNT2B,
ALG1, KCTD9, PMPCA, DBP, AL023803.3, PRKAB1-AS1, CORO7-PAM16, TXNL1, ATP1A1-AS1, SPATA2L, RPS16, NTRK2, SLC37A4, CDC73, ZNF589, ZCCHC8, C6orf52, SLC9B2, UBXN2B, ENSG00000244573, WIPI2, DLAT, RNF216, ENSG00000272617, MIR5091,
MIR7-3HG, ARHGAP29, CEBPA, CFAP69, LOC124904695, RSRP1, POLR1F, ENSG00000260735, AUP1, ZNF317, MORF4L1, RAVER2, SIL1, REXO2, ZBTB41, LRRCC1, ZNF611, ENSG00000272556, AIMP1, SUGT1, DYRK2, HARS1, ZC3H12A, DHX36, ENSG00000231764,
MIR4453HG, TEX10, MRPS23, ADAP2, SLMAP, GMDS, JPX, ZWILCH, CIDECP1, MRRF, DIPK2A, HDAC2, C4orf36, JMJD1C, RBM26, PC, BHLHE41, FBXL17, AKAP13, EML6, HIPK1-AS1, KMT2C, ENSG00000272162, CHCT1, KLHL20,
TMEM182, RESF1, UBP1, MCF2L, HEBP2, METTL25B, SAP30-DT, MIR2113HG, SMS, TBCB, PIDD1, TSSK6, CKMT2-AS1, LINC01128, AC134772.1, MTHFSD, DPP9, TMEM185B, HAGH, AC114956.1, KBTBD4, SUDS3, HOOK2, MACO1, CARD14,
CNEP1R1, ENSG00000205361, PET117, MTTP, GSTCD, AC026191.1, RER1, CAMK2N1, ING5, GYG1, GRK4, TPRN, PRPSAP1, ZSWIM3, FAM120A, ENSG00000245750, ZFYVE19, LRFN3, TCFL5, MAGOH, DENND4A, ABHD5, HECA, GPR157, FABP5P3,
NMT2, ZC2HC1C, GPBP1L1, MED26, ENSG00000261242, ZNF805, CAPN7, SBF2, ENSG00000237054, UBAP2L, RNF20, RPLP1, LOC124904332, SLC50A1, GON7, GLMP, ENSG00000261514, COX19, PNPLA8, LAMTOR5, Telomerase-vert, RBAK, L3MBTL4, WDR6, PRCC,
JDP2, NUP98, HERC4, TMED5, RUVBL1, GTF2B, CDKN2D, OTUB2, ZNF70, RPL15, ARL14EP, CNTLN, ALDH1A3, MBD5, RPS8, CATIP-AS1, ZNF182, SLC4A7, COPS7A, COP1, ZNF446, RPL38, CRLF1, SH3BP5, RPL37A,
WDR31, CANT1, ENSG00000235910, SERINC4, C2orf42, FASTKD4, MTO1, GFI1B, DENND4C, MZT2A, TM9SF1, INTS7, ANAPC1, SLC27A4, CCT6A, CDC26, ERCC3, MAP3K11, LINC00513, NPAT, AC005229.4, HELLS, FAIM, CEP170B, RN7SKP114,
E2F2, TMED9, KLC2, ABCC2, ENSG00000105793, DGKG, AC010504.1, TRMT112, VPS26C, MKLN1, TIMM29, GAR1, SRP68, MRPS17, CSGALNACT2, DHRS4L2, ARHGDIG, SURF6, NCBP2AS2, PSMC3, PIM1, TIMM23, WDPCP, SMIM7, MRM3,
AC006238.1, NFKBIB, NDUFAF1, LOC101928053, TSEN54, PLOD1, TAF1A-AS1, BCL7B, ACCS, LIX1L-AS1, LOC124902629, LOC105371083, ALG2, HCN3, B4GALNT1, AL353801.3, NUDT18, CCP110, AC130343.2, WHR1, RNU6-1301P, CFAP210, PON2, PSAT1, ARID1A,
MED1, ENSG00000271918, CCAR2, HNRNPA3, ENSG00000176933, DENR, MAGI3, CTR9, DPYSL2, ENSG00000203761, NUBP2, TUBGCP5, ARL8B, PROSER1, ENSG00000271002, RALGDS, SRCIN1, METTL1, FXR1, FKBP2, MTRFR, PTPRA, CIAO2A, LINC01409, TRIM40,
CC2D1B, UBN2, NUDT8, COQ7, CTH, ENSG00000275674, NAXD, MAIP1, BBS7, TAF12, TPK1, CAPS2, COX17, LAP3, HOMEZ, H4C2, ENSG00000245904, TADA2B, AC008738.1, KRT8, TPBG, DGLUCY, SUGT1-DT, RTRAF, SUPT16H,
CCDC174, ZNF594, CDK8, SYNGAP1, OSGEPL1-AS1, CHST7, PIGG, SLC26A2, TTLL12, DKKL1, TAB2, ALAD, SYPL1, ATL2, DUSP23, AC022509.3, RUSC2, AC073263.2, USP21, SLC1A1, HMBOX1, EHBP1, EWSR1, HSP90AA1, ATP1A1,
PPFIBP2, CFAP65-AS1, LINC02614, GABARAPL1, SCAF11, ABI1, ANKS1A, ATG4C, SEC63, AC099508.1, DNAH2, FGD1, ENSG00000279114, MDH1B, ENSG00000267676, AP1M1, ENSG00000225880, CEP89, BTD, SNORD43, TMEM30A-DT, ZNF519, LBR, LOC101929566, THAP5,
UCP2, CRYZL1, ZNF30, PGLS-DT, LPCAT1, DLGAP5, ROR1, ACBD4, MTX1, Metazoa_SRP, NKIRAS1, RNF168, SYNGR4, CCDC121, KIF18B, RNU6-2, AK3, ENSG00000257921, YAP1, ANAPC4, CLUH, NAGPA, ADSL, VPS41, HIGD2B,
LOC124900275, GNAI3, FEM1A, EHD1, RDH10-AS1, CYP2R1, MAP2K1, TMEM260, OVOS2P, C5orf15, CASP3, AP4M1, BRPF3, NKIRAS2, AARSD1, NECAB3, PIBF1, PSMA2, SFXN4, SKIC8, RING1, CIMIP6, SLC27A5, MIR4520-2, NMRAL1,
PITPNA, ATP1B3, PRKCQ-AS1, SMURF2, PIN1, YIPF3, FAM222A-AS1, AC092944.1, USP24, ZNF692-DT, UBB, RBM15, CCDC77, GPRC5B, GMPPB, CASP9, ITGAE, ENSG00000253882, UNC13D, CACFD1, EPS8, JOSD1, AHSA2P, AK7, TPD52L2,
ZMYND19, ASB7, DYRK3-AS1, NIPSNAP1, FBXO31, ZBTB4, SPR, SHMT1, RND1, Y_RNA, ZFYVE28, GHITM, LGALS4, EXOG, CDC42BPG, RAB6A, TMEM107, CLIC1, GMEB1, ASH2L, COG3, IST1, EFNA4, PARP2, CCDC162P,
CLIP1, ATP6V1B2, ZMYM2, TSLIG2, CYB5D2, PEX10, PSORS1C1, WDSUB1, RPS15A, RPL28, TECR, RPN1, RAPGEFL1, MDFI, ARFGEF1, RASSF4, HERC5, ENSG00000230185, MYO1E, FDXACB1, MKLN1-AS, ZFAS1, ANO10, ERGIC2, SLC9A8,
AC110769.2, CCT7, INPP5F, LINC02363, TKT, LURAP1L-AS1, MAP3K8, RASL11A, AZIN2, LINC02569, LONP2, ANKRD55-AS1, SF3A2, ENSG00000260007, RMDN3, YOD1, THAP2, CDKL1, FAM91A1, NEIL3, FOXF1, AC091212.1, USP49, PTPRE, LEF1,
TOR1AIP1, THG1L, CTDP1, CEP70, ARHGEF39, COA4, MARK3, FAM219A, ABHD11, SNORD58B, ENSG00000148362, ESCO2, GALNT10, DUS3L, RBM34, CCNL1, PKM, VPS29, AC010336.1, MIR8059, KIAA1958, ZFP37, ZNF354A, GUK1, HEXD,
KAT8, AL023806.1, APOL2, PABPC1L, KAT2A, GATAD2A, ENSG00000249494, LENG1, WDR35, TMEM106C, PACC1, LRP6, LETM1, PHB1, ANKRA2, ZDHHC4, GPI, METTL15, AC009495.3, RBPMS, ZFP90, ACAT2, ENSG00000239969, MROCKI, MIR301B,
ABCF1, GPHN, SLC60A1, CCDC86, COXFA4, EFHB, SGO2, SIVA1, ENSG00000186854, EIF3J-DT, TIGD2, HMCES, NOP58, ERCC5, FGFR1, GPR158, GDAP1, JOSD2, SNORD1C, MTERF2, SH2D4A, ENSG00000229143, MAPK8, CIPC, H3-3B,
MEIS2, TEDC1, USP5, MCM5, P3H2-AS1, CNNM3, ENDOV, RPL17-C18orf32, AC020978.4, SP7, C2CD2L, SCAMP5, MTREX, AXDND1, MEX3D, UCHL3, HDAC5, GPAA1, CDK19, FDX2, BNIP2, LOC107985532, RPS27A, FRS3, HMG20A,
ZNF280C, COMMD8, AP001453.1, RUFY1, CERS5, CENPA, ASB1, LOC730098, TTC27, AP1S1, EIF2D, DCBLD1, IER2, JAK3, LOC105370777, KNTC1, MRPL27, ENSG00000233825, PIN1-DT, SLC43A3, NEO1, TMEM127, NEIL2, ENSG00000247199, GALNS,
MSH2, GPRASP3, ARB2A, ENSG00000270876, TMCO1, MAP1LC3B, EIF4G2, RB1CC1, TMEM259, ENSG00000268889, STEAP4, ACTR3C, TTC23, ST3GAL3, LBX2, RERE, ENSG00000231170, FOSL1, TRIB3, TFDP1, ASIC1, AC012313.9, POM121, ARRB2, CDR2,
PLEKHH3, FBXO32, ZNF837, RP2, GTF2H1, ECH1, ZNF274, SVOP, TESK2, P2RX4, SAFB2, AASDH, APTX, MIB2, AC015912.3, GABARAPL2, SPTLC3, BBS1, AL359397.1, MYDGF, PACS2, ENSG00000259867, CSTF2, MTNAP1, GTF2F1,
PCBP1, RBM23, C7orf25, TMEM39A, SMNDC1, RAG1, SHARPIN, PIGO-AS1, PTK6, ENSG00000261553, ARG2, GTPBP1, AC011445.2, RAB37, CNBP, STAM, ENSG00000250600, LSG1, C11orf91, GDPD1, CCT2, IKZF3, PSMC4, MKS1, RPS7,
ENSG00000223473, XPOT, ADD1, MAP2K7, ENSG00000234076, NTN4, ENSG00000166848, CDK11B, FKBP11, FAM185A, MYCBP2, CNOT11, TOP1, GSTZ1, ABCB8, ENSG00000259319, WDR82, WDR76, GIPC1, TEDC2, HUWE1, SNRPA, KAT14, HERC1, ENSG00000198948,
GAR1-DT, KDM4C, SNORD48, BAZ1B, ZNF594-DT, CFAP58-DT, ING4, NACA, ZFHX3, TRAPPC4, ZC3H6, NIF3L1, DNAI4, RAD9A, ANGEL1, ALDH3A2, AKIRIN2, DNAAF3, PDCD7, SNRNP40, ANLN, ZNF443, RPS6KA5, TONSL, COG8,
MIR194-1, AC105935.1, ARAF, URGCP, DCTN4, INSR, ASAP3, CCDC97, FBXO33, ENSG00000230658, ZNF232-AS1, HOXA13, SLC35A4, EXT2, ZSCAN22, ATP6V0C, NEURL4, CDK18, AC010997.5, ATG10, MRTFA, GHDC, RPS3, AC134349.1, ATIC,
PPFIA4, SPACA5, AC098850.2, TENT2, ENSG00000240050, MYL12-AS1, GPT2, FBXO34-AS1, ALDH1A2, KARS1, TBCD, MTMR11, CALU, PBX4, UQCRQ, BKGD, TMEM164, GPR19, SP3, PSMC5, NDC1, BHLHE40, ZNF614, CGGBP1, KLHDC1,
FBRS, AC119427.1, GMEB2, YY1AP1, CDH13-AS2, FRAT1, C12orf60, ZER1, RNF8, RAB1A, NIP7, ENSG00000228624, LINC01322, IER3, FPGT, PSMD11, BTRC, NDUFA2, TRMT2A, UBXN1, AL158152.2, AC092720.1, PTPRB, AL512604.3, GET4,
ANKRD11, ACTR3, PDIA4, BACC1, TPM1, PRMT5, CNTNAP2, IMPDH1, SHB, TLCD1, NECTIN1, MED13, C1orf21, LSM11, CD274, RPL36AL, BMPR1A, HAUS4, LOC100506235, PCNT, THUMPD1, GTF3C3, THUMPD3-AS1, LMAN1, TRMO,
LIMCH1, CHMP4A, LOC124903931, AC007029.1, BCLAF1, STIM2, PRKCI, LINC00910, RAD51-AS1, NAV2, RPL35A, LINC00886, SNX5, PXMP2, PGAP1, BX323046.1, AL138966.2, MRS2, AC024651.2, CCDC138, TADA2A, AC096920.1, CMC4, BCAP29, FTSJ3,
SNORD15A, CCNH, GNL2, YARS2, PIF1, UNC93B1, PKIB, SECTM1, ENSG00000260000, CEP350, INKA2-AS1, KBTBD11-OT1, IFRD1, VPS11, SYNE2, AC008897.2, TUBGCP6, ATP5MJ, CUEDC2, RMRP, ANAPC15, GAK, CINP, SLC2A1, ARHGAP26,
ZNF785, FH, RANBP2, COQ4, TPST2, SNF8, DNAJA4-DT, FAM86B3P, ZNF282, TM9SF4, HMOX2, TRAF6, AGK, FPGS, CHD2, LSM14B, MINDY2, ME3, MARS1, SLCO2A1, ZNF593, THTPA, TRIM59, EWSAT1, USP32,
CHFR, MICU1, AC087752.3, PGM2, CDK5RAP3, CD320, ZNF396, RGMB-AS1, GANC, MAST2, CRELD2, EI24, HTT-AS, SMARCC2, RNF6, AL590714.1, TMEM167B-DT, LRPPRC, HSPA1B, ZNF687, ST7-OT4, ZNF444, CAMTA2, SAFB, SMUG1,
ENSG00000244879, SURF2, CYP2U1, MST1R, CENPO, ECHDC2, IGSF23, GTF3C4, ELP5, RELA, RPF2, H2AZ2, ENSG00000237276, NEURL1B, MIPEPP3, DCUN1D5, TEFM, AC079305.1, IFT25, APEX1, SLC35A5, GALK2, RRP36, EIF3K, ENSG00000257433,
PRPSAP2, NPM1, ITGA2B, SIRT3, EXOSC2, CRAT, SPAG5, MAD2L1BP, SEC23A, CNNM2, ARL2, ENSG00000233170, SLC25A45, DMPK, PIK3R3, ARID1B, B3GALNT2, ANKEF1, FBXW8, ABI2, PDE8A, CCDC83, RANBP3, LOC124900372, ZCCHC17,
FBXL12, NRF1, RPP40, ATP5PD, ENSG00000269307, SRP54, ZNF561-AS1, RMDN1, KANK3, COPS9, EMSY-DT, YBEY, LINC02361, ERCC6L2, CCDC32, ZSCAN29, ENSG00000273345, ARHGEF38, SLC35A1, TUBG2, TRUB2, THAP9, SLC35D4, GNL3L, VTRNA2-1,
MSL3, GUF1, PNKD, EPM2A-DT, TFIP11-DT, SEC14L1, ADAT1, AP3B1, NEK2, PAAF1, SNORD54, TGOLN2, PSMD7-DT, LINC02615, BLOC1S2, NUDCD1, SNORA24, TFG, CSDE1, NXF1, TMEM39B, ENSG00000254893, ORAI1, KCTD1, SNORA14B,
ALKBH2, DYNLT1, INKA2, RIPK4, VTRNA1-3, ZNF674-AS1, NARF-AS2, CCDC91, SRRM2, ULBP3, ECE2, FOXRED2, HJURP, SACM1L, SEC22C, ENSG00000276116, SUPT5H, MYO7B, ENSG00000224647, ITGAV, COPS5, ATG5, GABPB1, HMGXB4, H2AC20,
CLP1, TSR1, PVR, HDHD2, RANBP6, SNORA16A, RANBP3-DT, CAND1, LRWD1, HAT1, PKD1-AS1, DLEU2, RNF13
